D4 dopamine receptor binding
Homo sapiens, Gene Ontology annotations

Binding to a D4 dopamine receptor.

Identifier: GO:0031751
Parent terms: is a dopamine receptor binding
Aspect: molecular function
Evidence codes: IBA biological aspect of ancestor

Genes annotated directly (1):
- CLIC6 (CLIC family member 6): enables, IBA
